Organism: Danio rerio
Source: Alliance of Genome Resources disease annotations
Evidence codes: IEA electronic annotation

Associated genes (2):
- nefla (neurofilament light chain a): implicated via orthology, IEA based on NEFL (Hsa)
- neflb (neurofilament light chain b): implicated via orthology, IEA based on NEFL (Hsa)

Disease: Charcot-Marie-Tooth disease dominant intermediate G
A Charcot-Marie-Tooth disease intermediate type that has material basis in heterozygous mutation in the NEFL gene on chromosome 8p21.
Identifier: DOID:0080294
Parent terms: is a Charcot-Marie-Tooth disease intermediate type; is a autosomal dominant disease
